# negative regulation of insulin receptor signaling pathway (GO:0046627)

Organism: Homo sapiens
Source: miEAA, GO Annotations indirect mature

microRNAs (482):
hsa-let-7a-5p, hsa-let-7b-5p, hsa-let-7c-5p, hsa-let-7d-5p, hsa-let-7e-5p, hsa-let-7f-2-3p, hsa-let-7f-5p, hsa-let-7g-5p, hsa-let-7i-5p, hsa-miR-1-3p, hsa-miR-100-5p, hsa-miR-101-3p, hsa-miR-101-5p, hsa-miR-103a-2-5p, hsa-miR-103a-3p, hsa-miR-105-5p, hsa-miR-106a-5p, hsa-miR-106b-5p, hsa-miR-107, hsa-miR-10a-5p, hsa-miR-1185-1-3p, hsa-miR-1185-2-3p, hsa-miR-1185-5p, hsa-miR-1202, hsa-miR-1207-5p,
hsa-miR-122-5p, hsa-miR-1225-5p, hsa-miR-1238-5p, hsa-miR-124-3p, hsa-miR-1245a, hsa-miR-1248, hsa-miR-1253, hsa-miR-125b-5p, hsa-miR-126-3p, hsa-miR-1261, hsa-miR-1264, hsa-miR-1267, hsa-miR-1271-3p, hsa-miR-1277-5p, hsa-miR-129-5p, hsa-miR-1293, hsa-miR-1298-3p, hsa-miR-1305, hsa-miR-130a-3p, hsa-miR-130b-3p, hsa-miR-130b-5p, hsa-miR-1324, hsa-miR-136-5p, hsa-miR-138-2-3p, hsa-miR-142-5p,
hsa-miR-143-5p, hsa-miR-144-3p, hsa-miR-145-5p, hsa-miR-1468-3p, hsa-miR-148a-3p, hsa-miR-149-3p, hsa-miR-149-5p, hsa-miR-152-3p, hsa-miR-1537-5p, hsa-miR-155-5p, hsa-miR-15a-5p, hsa-miR-15b-5p, hsa-miR-16-5p, hsa-miR-17-5p, hsa-miR-181a-5p, hsa-miR-181b-5p, hsa-miR-181c-5p, hsa-miR-181d-5p, hsa-miR-1827, hsa-miR-184, hsa-miR-186-5p, hsa-miR-188-3p, hsa-miR-190a-3p, hsa-miR-1910-3p, hsa-miR-192-5p,
hsa-miR-193b-3p, hsa-miR-193b-5p, hsa-miR-194-3p, hsa-miR-195-5p, hsa-miR-199b-5p, hsa-miR-19a-3p, hsa-miR-19b-3p, hsa-miR-200b-3p, hsa-miR-200c-3p, hsa-miR-204-5p, hsa-miR-20a-5p, hsa-miR-20b-3p, hsa-miR-20b-5p, hsa-miR-21-5p, hsa-miR-210-3p, hsa-miR-2113, hsa-miR-215-5p, hsa-miR-218-5p, hsa-miR-219a-1-3p, hsa-miR-221-3p, hsa-miR-221-5p, hsa-miR-222-3p, hsa-miR-223-5p, hsa-miR-23a-3p, hsa-miR-24-3p,
hsa-miR-2467-3p, hsa-miR-25-5p, hsa-miR-26a-1-3p, hsa-miR-26a-5p, hsa-miR-26b-3p, hsa-miR-26b-5p, hsa-miR-296-3p, hsa-miR-298, hsa-miR-29b-1-5p, hsa-miR-300, hsa-miR-301a-3p, hsa-miR-301b-3p, hsa-miR-302a-3p, hsa-miR-302b-3p, hsa-miR-302c-3p, hsa-miR-302d-3p, hsa-miR-302e, hsa-miR-3064-3p, hsa-miR-30a-5p, hsa-miR-30b-5p, hsa-miR-30c-1-3p, hsa-miR-30c-2-3p, hsa-miR-30c-5p, hsa-miR-30d-5p, hsa-miR-30e-5p,
hsa-miR-3120-3p, hsa-miR-3121-5p, hsa-miR-3126-3p, hsa-miR-3135b, hsa-miR-3137, hsa-miR-3150b-3p, hsa-miR-3156-5p, hsa-miR-3161, hsa-miR-3170, hsa-miR-3174, hsa-miR-3175, hsa-miR-3180-5p, hsa-miR-3183, hsa-miR-3190-3p, hsa-miR-3191-5p, hsa-miR-3194-3p, hsa-miR-320a-3p, hsa-miR-326, hsa-miR-329-3p, hsa-miR-330-5p, hsa-miR-331-3p, hsa-miR-335-5p, hsa-miR-33a-5p, hsa-miR-340-5p, hsa-miR-3609,
hsa-miR-361-5p, hsa-miR-3612, hsa-miR-3613-3p, hsa-miR-3614-5p, hsa-miR-3617-3p, hsa-miR-362-3p, hsa-miR-362-5p, hsa-miR-3622b-5p, hsa-miR-363-5p, hsa-miR-3650, hsa-miR-3652, hsa-miR-3659, hsa-miR-3666, hsa-miR-3667-3p, hsa-miR-367-5p, hsa-miR-3672, hsa-miR-3677-5p, hsa-miR-3679-3p, hsa-miR-3679-5p, hsa-miR-3680-5p, hsa-miR-3689d, hsa-miR-369-3p, hsa-miR-372-3p, hsa-miR-373-3p, hsa-miR-374a-3p,
hsa-miR-374a-5p, hsa-miR-374b-3p, hsa-miR-374b-5p, hsa-miR-375-3p, hsa-miR-377-5p, hsa-miR-379-3p, hsa-miR-380-3p, hsa-miR-381-3p, hsa-miR-384, hsa-miR-3924, hsa-miR-3938, hsa-miR-3941, hsa-miR-3972, hsa-miR-3973, hsa-miR-3974, hsa-miR-3977, hsa-miR-410-3p, hsa-miR-411-3p, hsa-miR-424-5p, hsa-miR-425-5p, hsa-miR-4252, hsa-miR-4257, hsa-miR-4266, hsa-miR-4268, hsa-miR-4270,
hsa-miR-4275, hsa-miR-429, hsa-miR-4295, hsa-miR-431-5p, hsa-miR-4310, hsa-miR-4311, hsa-miR-433-5p, hsa-miR-4423-5p, hsa-miR-4430, hsa-miR-4433a-3p, hsa-miR-4433b-3p, hsa-miR-4441, hsa-miR-4443, hsa-miR-4445-3p, hsa-miR-4446-5p, hsa-miR-4448, hsa-miR-4455, hsa-miR-4458, hsa-miR-4477a, hsa-miR-4480, hsa-miR-4483, hsa-miR-4490, hsa-miR-4495, hsa-miR-4500, hsa-miR-451b,
hsa-miR-452-5p, hsa-miR-4524a-5p, hsa-miR-4524b-5p, hsa-miR-4525, hsa-miR-4534, hsa-miR-454-3p, hsa-miR-455-5p, hsa-miR-4658, hsa-miR-4659a-3p, hsa-miR-4659b-3p, hsa-miR-4667-3p, hsa-miR-4668-3p, hsa-miR-4668-5p, hsa-miR-4676-3p, hsa-miR-4678, hsa-miR-4683, hsa-miR-4684-3p, hsa-miR-4695-5p, hsa-miR-4704-3p, hsa-miR-4709-3p, hsa-miR-4715-3p, hsa-miR-4716-3p, hsa-miR-4718, hsa-miR-4723-3p, hsa-miR-4728-5p,
hsa-miR-4731-3p, hsa-miR-4731-5p, hsa-miR-4738-3p, hsa-miR-4740-3p, hsa-miR-4742-3p, hsa-miR-4746-3p, hsa-miR-4753-3p, hsa-miR-4755-3p, hsa-miR-4758-5p, hsa-miR-4763-3p, hsa-miR-4768-3p, hsa-miR-4774-5p, hsa-miR-4777-3p, hsa-miR-4778-3p, hsa-miR-4779, hsa-miR-4784, hsa-miR-4786-5p, hsa-miR-4789-3p, hsa-miR-4789-5p, hsa-miR-4793-3p, hsa-miR-4793-5p, hsa-miR-4794, hsa-miR-4796-3p, hsa-miR-4796-5p, hsa-miR-4798-3p,
hsa-miR-4801, hsa-miR-4802-5p, hsa-miR-484, hsa-miR-486-3p, hsa-miR-488-5p, hsa-miR-497-5p, hsa-miR-4999-5p, hsa-miR-5000-5p, hsa-miR-5006-5p, hsa-miR-500a-5p, hsa-miR-500b-5p, hsa-miR-501-5p, hsa-miR-5010-5p, hsa-miR-5011-5p, hsa-miR-503-3p, hsa-miR-503-5p, hsa-miR-504-3p, hsa-miR-508-5p, hsa-miR-5087, hsa-miR-511-3p, hsa-miR-518a-5p, hsa-miR-518c-5p, hsa-miR-5193, hsa-miR-519a-3p, hsa-miR-519b-3p,
hsa-miR-519c-3p, hsa-miR-519d-3p, hsa-miR-520a-3p, hsa-miR-520a-5p, hsa-miR-520b-3p, hsa-miR-520c-3p, hsa-miR-520d-3p, hsa-miR-520d-5p, hsa-miR-520e-3p, hsa-miR-524-5p, hsa-miR-525-5p, hsa-miR-526b-3p, hsa-miR-526b-5p, hsa-miR-527, hsa-miR-545-3p, hsa-miR-548a-3p, hsa-miR-548a-5p, hsa-miR-548ab, hsa-miR-548ad-5p, hsa-miR-548ae-5p, hsa-miR-548ah-5p, hsa-miR-548aj-5p, hsa-miR-548ak, hsa-miR-548al, hsa-miR-548am-5p,
hsa-miR-548ap-5p, hsa-miR-548aq-5p, hsa-miR-548ar-3p, hsa-miR-548ar-5p, hsa-miR-548as-5p, hsa-miR-548at-5p, hsa-miR-548au-5p, hsa-miR-548aw, hsa-miR-548ay-5p, hsa-miR-548az-3p, hsa-miR-548az-5p, hsa-miR-548b-5p, hsa-miR-548bb-5p, hsa-miR-548c-3p, hsa-miR-548c-5p, hsa-miR-548d-5p, hsa-miR-548e-3p, hsa-miR-548f-3p, hsa-miR-548f-5p, hsa-miR-548g-5p, hsa-miR-548h-5p, hsa-miR-548i, hsa-miR-548j-5p, hsa-miR-548o-5p, hsa-miR-548t-5p,
hsa-miR-548w, hsa-miR-548x-5p, hsa-miR-548y, hsa-miR-550a-3-5p, hsa-miR-550a-5p, hsa-miR-550b-2-5p, hsa-miR-552-3p, hsa-miR-5571-3p, hsa-miR-5580-3p, hsa-miR-5582-3p, hsa-miR-559, hsa-miR-5590-3p, hsa-miR-5590-5p, hsa-miR-561-3p, hsa-miR-5687, hsa-miR-5690, hsa-miR-5691, hsa-miR-5692b, hsa-miR-5692c, hsa-miR-5694, hsa-miR-5698, hsa-miR-570-3p, hsa-miR-5701, hsa-miR-571, hsa-miR-574-5p,
hsa-miR-580-3p, hsa-miR-599, hsa-miR-603, hsa-miR-6074, hsa-miR-6079, hsa-miR-6134, hsa-miR-615-3p, hsa-miR-627-3p, hsa-miR-628-5p, hsa-miR-633, hsa-miR-646, hsa-miR-650, hsa-miR-6501-5p, hsa-miR-6502-3p, hsa-miR-6511a-3p, hsa-miR-6511a-5p, hsa-miR-6511b-3p, hsa-miR-6512-3p, hsa-miR-6515-3p, hsa-miR-6515-5p, hsa-miR-654-3p, hsa-miR-664a-5p, hsa-miR-671-5p, hsa-miR-6715a-3p, hsa-miR-6715b-3p,
hsa-miR-6716-3p, hsa-miR-6720-5p, hsa-miR-6729-3p, hsa-miR-6731-5p, hsa-miR-6734-3p, hsa-miR-6734-5p, hsa-miR-6745, hsa-miR-6748-5p, hsa-miR-6754-5p, hsa-miR-6756-5p, hsa-miR-6760-5p, hsa-miR-6763-3p, hsa-miR-6764-3p, hsa-miR-6766-5p, hsa-miR-6769b-3p, hsa-miR-6770-5p, hsa-miR-6772-3p, hsa-miR-6780a-3p, hsa-miR-6785-5p, hsa-miR-6788-5p, hsa-miR-6790-5p, hsa-miR-6794-5p, hsa-miR-6805-3p, hsa-miR-6807-5p, hsa-miR-6809-3p,
hsa-miR-6817-3p, hsa-miR-6824-3p, hsa-miR-6828-5p, hsa-miR-6838-5p, hsa-miR-6840-5p, hsa-miR-6849-3p, hsa-miR-6851-5p, hsa-miR-6855-5p, hsa-miR-6856-3p, hsa-miR-6861-5p, hsa-miR-6864-3p, hsa-miR-6867-5p, hsa-miR-6868-3p, hsa-miR-6871-5p, hsa-miR-6875-3p, hsa-miR-6878-5p, hsa-miR-6880-5p, hsa-miR-6881-3p, hsa-miR-6883-5p, hsa-miR-6885-3p, hsa-miR-6887-3p, hsa-miR-6888-5p, hsa-miR-6892-3p, hsa-miR-6894-5p, hsa-miR-7-5p,
hsa-miR-7109-3p, hsa-miR-7151-3p, hsa-miR-7154-3p, hsa-miR-7155-5p, hsa-miR-7157-5p, hsa-miR-7161-3p, hsa-miR-744-3p, hsa-miR-744-5p, hsa-miR-764, hsa-miR-765, hsa-miR-766-3p, hsa-miR-766-5p, hsa-miR-7703, hsa-miR-7847-3p, hsa-miR-8055, hsa-miR-8060, hsa-miR-8073, hsa-miR-8079, hsa-miR-8082, hsa-miR-8085, hsa-miR-8485, hsa-miR-873-5p, hsa-miR-877-3p, hsa-miR-877-5p, hsa-miR-887-3p,
hsa-miR-890, hsa-miR-892c-3p, hsa-miR-921, hsa-miR-93-5p, hsa-miR-942-5p, hsa-miR-98-5p, hsa-miR-99b-5p
